snRNA transcription
Xenopus laevis, Gene Ontology annotations

The synthesis of small nuclear RNA (snRNA) from a DNA template.

Identifier: GO:0009301
Parent terms: is a DNA-templated transcription; is a snRNA metabolic process
Child terms with annotated genes: snRNA transcription by RNA polymerase II (1)
Aspect: biological process
Evidence codes: IEA electronic annotation

Genes annotated directly (1):
- snapc2.L (small nuclear RNA activating complex polypeptide 2 L homeolog): acts upstream of or within, IEA

Further genes annotated to more specific terms (1):
ell2.L
